Organism: Mus musculus
Source: Alliance of Genome Resources disease annotations
Evidence codes: IEA electronic annotation; TAS traceable author statement

Associated genes (4):
- Lmnb1 (lamin B1): implicated via orthology, IEA based on LamC (Dme)
- Lmnb2 (lamin B2): implicated via orthology, IEA based on LamC (Dme)
- Dot1l (DOT1 like histone lysine methyltransferase): implicated, TAS PMID:21289070
- Lmna (lamin A): implicated, TAS (Lmna<tm1Stw>) PMID:14755333; TAS (Lmna<tm1Stw>) PMID:18182166; TAS (Lmna<tm1Gbon>) PMID:22773734; 2 more | implicated via orthology, IEA based on LMNA (Hsa), LamC (Dme)

Disease: dilated cardiomyopathy 1A
A dilated cardiomyopathy that has material basis in mutation in the LMNA gene on chromosome 1q21.
Identifier: DOID:0110425
Synonyms: CDCD1; CMD1A; dilated cardiomyopathy, LMNA; dilated cardiomyopathy with conduction defect 1; familial dilated cardiomyopathy with conduction defect due to LMNA mutation
Parent terms: is a autosomal dominant disease; is a dilated cardiomyopathy; is a Laminopathies
